Organism: Saccharomyces cerevisiae
Source: YeastEnrichr library GO Molecular Function 2018
Set type: genes annotated to a Gene Ontology molecular function

Genes (31):
- TIF11 (translation initiation complex factor eIF1A)
- TIF2 (translation initiation factor eIF4A)
- TIF4631 (translation initiation factor eIF4G)
- GCD7 (translation initiation factor eIF2B subunit beta)
- IFM1 (translation initiation factor 2)
- TIF1 (translation initiation factor eIF4A)
- TIF35 (translation initiation factor eIF3 core subunit g)
- FUN12 (translation initiation factor eIF5B)
- SUI2 (translation initiation factor eIF2 subunit alpha)
- AIM23 (Aim23p)
- GCD2 (translation initiation factor eIF2B subunit delta)
- SUI3 (translation initiation factor eIF2 subunit beta)
- GCD11 (translation initiation factor eIF2 subunit gamma)
- PET122 (Pet122p)
- SUI1 (translation initiation factor eIF1)
- GCD6 (translation initiation factor eIF2B catalytic subunit epsilon)
- CDC33 (translation initiation factor eIF4E)
- HYP2 (translation elongation factor eIF-5A)
- NIP1 (translation initiation factor eIF3 core subunit c)
- PRT1 (translation initiation factor eIF3 core subunit b)
- YGR054W (translation initiation factor 2A)
- TIF4632 (translation initiation factor eIF4G)
- TMA64 (Tma64p)
- HCR1 (translation initiation factor eIF3 core subunit j)
- TIF34 (translation initiation factor eIF3 subunit i)
- GCD1 (translation initiation factor eIF2B subunit gamma)
- CLU1 (translation initiation factor 3 subunit CLU1)
- RPG1 (translation initiation factor eIF3 core subunit a)
- GCN3 (translation initiation factor eIF2B subunit alpha)
- TIF5 (translation initiation factor eIF5)
- TIF3 (Tif3p)

Gene list: translation initiation factor activity (GO:0003743)
